# CD40 receptor binding

Organism: Canis lupus familiaris
Source: Gene Ontology annotations
Aspect: molecular function
Evidence codes: IEA electronic annotation; ISS sequence or structural similarity

Binding to CD40, a receptor found on the surface of all B-lymphocytes.

Genes annotated directly (2):
- TRAF2 (TNF receptor associated factor 2): enables, IEA
- CD40LG (CD40 ligand): enables, ISS; IEA

Identifier: GO:0005174
Parent terms: is a tumor necrosis factor receptor superfamily binding
